Organism: Homo sapiens
Source: Harmonizome dataset TISSUES Text-mining Tissue Protein Expression Evidence Scores
Set type: tissue
Association: protein-tissue associations from automated text-mining of biomedical literature
Measurement: association by text-mining

Genes (351):
TBX5 TMC4 ZIC4 SHH FRY TBX4 EVX2 FIBIN SP5 ZIC1 CHRD DHRSX ZP2 RFXANK LGR6 WNT9B TXNRD2 RASEF ALDH1A2 FGF10 FGF16 TIMM50 PLAGL2 WDHD1 ARL6IP1
COL2A1 SNIP1 WNT9A BRPF1 P2RX4 TBX2 PAX7 LBX2 ARL6 SMC4 HOXD13 ANGPTL6 SLC2A10 DUSP6 CNN2 MMP8 FANCM FGFR1 BMP4 CHAF1A CHSY1 HOXA11 SMC2 CYP26A1 EVX1
HOXA13 LEF1 GPR84 KLF9 PARP3 BARX2 NFE2L3 PITX1 FGF8 OSR2 KIAA0586 CHSY3 GDF5 FANCI NOG CYP26B1 USP9Y SMC1A UNCX FGF4 PRL SEMA4C IYD PTCH1 BRD1
TBX15 IRX4 FBF1 COL10A1 MPEG1 NPHP4 HOXC13 AHR RARS1 PIGY FGF1 BRIP1 THRB GLRX2 FAM53B USP9X ANGPTL1 ADH6 PRRX1 CFL2 MYRF TBX3 WNT11 DVL1 STT3A
ACTB MYOD1 HAND2 NOTCH1 FOXL1 PTPRA IRX2 TNC ACTG1 ANGPTL2 LRP6 COL11A2 AR HSPA4 STC2 MYF5 BAMBI SPON1 IRX1 BARX1 HOXD3 SCIN HOXA9 EEF1A1P6 ACAP3
ARNT2 SPRY4 COL11A2P1 MMP15 SMC3 NIPBL NPHP1 TJP3 LGR4 PLAGL1 GLE1 HOXC6 HOXB8 WNT8B WNT3A PCNA WRNIP1 SEC23B FN1 TLX1 KRTAP1-3 ETV4 KRT18 PARP2 GDF11
KRTAP1-1 IRX3 HOXB3 HOXD10 TBX18 COL11A1 PALB2 MC1R XDH PLAG1 EEF1A1 FST COL1A2 GALR3 SLC25A18 EXT2 THRA VSX1 PARVA RTN4 CNMD TLX3 CAT MSX1 PAX1
MIR203A HPX RARG RAD21 WNT5A MYOG EVL SIX4 MECOM FZD4 KLF10 WNT6 HSPD1 CNTLN LAMB2 MC5R GDF6 HMGB2 SGCD PRC1 ADM2 PDS5B GNE EYA1 SOX5
WNT2B BMP2 MAZ SCN10A PAX3 DCC FOXC1 HSPA8 PRDM1 RSPO1 SRF RHOA LTB GPR176 SEM1 SEMA3F EXTL3 GALR1 PAX9 SEMA4D WNT7B WNT10A H2AZ2 LPP PARD6A
DACH1 GALR2 SRRM1 BMP3 OPRK1 MNX1 AGAP2 EGR3 ADH5 SGPL1 WEE1 ACVR1B PCSK6 CYP24A1 LIPC FOXP1 TCF7 PTGDR CRABP2 TIMP4 FADS1 FADS2 NEFH SCD SERPINA2
KLF2 RACK1 CSF1R BMP7 RAG1 NRP2 HOXD9 MN1 RHAG WAS MC2R WNT2 FRZB PGC ID3 TIMP3 STC1 SFRP1 NRP1 GFAP TFAM ID2 CYP1B1 EDN3 DSPP
NQO1 B3GAT1 MC4R LIG1 SPRY1 ARNT PCSK7 MT2A DNAJB1 ITGB1 FEN1 ETS2 COL1A1 THRSP NMT1 POU3F3 GJA1 SALL4 SRI APLNR CRX HOXB4 TOB1 LIG4 AOX1
HOXA10 CDH11 AXIN1 NFE2 NKX2-2 DIO2 FZD1 SIX1 F2 RHO DES PITX2 LIG3 RARB ANGPTL4 EN1 RAP2B RAB1B SOCS2 CPA6 CAV2 SAR1A PTS SOX9 MYF6
ARF3 MMP11 IFI30 PLP1 PRKAR1A ENG KMT2A DLX5 JAG2 PDLIM7 FGF7 CAV3 CS OTC LGR5 CALB2 SOST DNMT3A TRPC1 PPIG TBP CEBPB SMO MYEF2 NR3C2
ACP3

Set: fin
An external membranous process of an aquatic animal as a fish used in propelling or guiding the body. (BRENDA Tissue and Enzyme Source Ontology, BTO_0004649)
